Organism: Mus musculus
Source: singleCellBase
Tissue: Muller glia

Markers, PMID 33004674 (3):
- Olig1 (oligodendrocyte transcription factor 1)
- Mbp (myelin basic protein)
- Mog (myelin oligodendrocyte glycoprotein)

Cell type: Oligodendrocytes, Muller glia
Papers: Gene regulatory networks controlling vertebrate retinal regeneration
